Organism: Homo sapiens
Source: Gene Ontology annotations
Aspect: molecular function
Evidence codes: IMP mutant phenotype; ISS sequence or structural similarity

Genes annotated directly (3):
- CACNA1C (calcium voltage-gated channel subunit alpha1 C): enables, IMP PMID:26253506
- CACNA1G (calcium voltage-gated channel subunit alpha1 G): enables, ISS
- CACNB2 (calcium voltage-gated channel auxiliary subunit beta 2): contributes to, IMP PMID:17224476

GO term: voltage-gated calcium channel activity involved in AV node cell action potential
Enables the transmembrane transfer of a calcium ion by a voltage-gated channel across the plasma membrane of an AV node cardiac muscle cell that contributes to the depolarization phase of an action potential. A voltage-gated channel is a channel whose open state is dependent on the voltage across the membrane in which it is embedded.
Identifier: GO:0086056
Synonyms: voltage-gated calcium channel activity involved in atrioventricular node cardiac muscle cell action potential; voltage-gated calcium channel activity involved in AV node cardiac muscle cell action potential
Parent terms: is a voltage-gated calcium channel activity involved in cardiac muscle cell action potential
